Set: RBM7
Species: Homo sapiens
Database: Harmonizome dataset Pathway Commons Protein-Protein Interactions
Description: RNA binding motif protein 7.  (NCBI Entrez Gene Database, 10179)
Link: http://www.ncbi.nlm.nih.gov/gene/10179
Set type: interacting protein
Association: protein-protein associations from low-throughput or high-throughput protein-protein interaction data
Measurement: association by data aggregation

Genes (665):
PNN, COPA, EHD4, UBC, CNOT3, PCCA, SUPT16H, SRP68, RBBP7, SERBP1, IPO9, RPL19, SMARCAD1, STAB1, LRRC1, GTF3C2, USP39, GTF3C5, KHDRBS1, RAVER1, INTS6, MCCC2, S100A8, KRT1, ANLN,
DDX41, KNL1, RNF130, TRRAP, MRE11, KRT14, ETV6, RUVBL2, PELO, SNW1, HIP1R, RBM4, ERCC6L, UBE2N, TAF5L, C1QBP, SRRM1, UNC45A, ARHGEF1, TUBA1C, HSPA6, TUBA4A, RPL11, ORC2, TRAP1,
MOB4, HNRNPF, CUL3, HSP90AA1, MTA3, UPF2, EIF2D, DDX42, KRT33B, PLEC, TRIM21, HAUS5, PRPF8, CCDC85B, GTF2I, MATR3, LRWD1, CALM1, KPNB1, PSD4, S100A7, ANAPC7, RANBP2, SMN2, HDAC2,
EPB41L3, CDC73, HELLS, KRT16, MVP, KHDRBS3, STAG2, EPPK1, R3HCC1, SENP3, SKA3, CAPZA1, NSF, KRT81, RACGAP1, SREK1, MYH9, GMPS, MAP7, CPSF4, EXOC2, HLTF, EIF5B, ERCC1, MSH2,
CKAP5, DSG1, SLMAP, SMC4, NUF2, PARVB, RPS14, JUP, PPP1CA, SIN3A, VPS33B, TIAL1, HIC2, COPG1, PFKM, PCMT1, STRN, SNX2, PPP4C, RPL30, GSDME, SRSF4, NUDT21, RPLP0, TPX2,
EIF3G, DRG1, MED12L, CDC27, LIMS1, UBA5, RPL23, FERMT1, PPP2CB, JUN, EWSR1, SNRNP40, PICALM, PKP2, HAUS1, SCRIB, PSMC4, SMARCE1, PCBP2, NCOR1, KANSL1, EDC4, HSPA12A, PLRG1, RPL4,
TNFAIP2, ORC3, TUBGCP2, BTAF1, RAD18, PRDX3, ARCN1, GULP1, FANCD2, RFC3, BAZ1A, NUP155, OXSR1, FEN1, DDX3X, AURKB, SPTAN1, MRPL12, RPS4X, NSUN5, MED16, SMCHD1, HAUS3, ZC3HAV1, MSH6,
CNOT12, KRT10, FAF1, CCT8, PSMC2, CCNB1, RBM17, LMNA, ABCF1, MYO15B, RAN, SFI1, DDX6, ZNF30, MED4, HNRNPU, MRPS27, GATAD2A, PDLIM7, HSPD1, HSPA9, DNM2, CDC20, UBA52, SGO1,
DDX47, YEATS4, DIDO1, KRT2, NUDC, SOX2, SF1, BAG2, COPB2, UBE2S, KRT31, PRPF3, CSE1L, LAS1L, MTA2, CNOT1, HAUS6, SRSF3, EIF4A3, ATXN2L, SNAPC4, TMPO, NCAPD2, RPS6KA4, RPL17,
NAT10, RBM45, SRRM2, AP1B1, ZC3HC1, HNRNPA2B1, U2AF1, PKN2, EEF1B2, RPL12, NUFIP2, PRPF6, CCT4, CPSF1, ABCF3, DIAPH1, HSP90B1, SF3A3, CCT3, LSM12, THAP1, PSMC6, VIM, DSP, FANCI,
SUGP2, EEF1A2, SNRPA1, ANXA11, EHD1, DYNC1LI2, BRD4, THRAP3, MAGEE2, POLR1C, RFC2, KIF21A, TWF1, PPP2R5E, ANXA7, CPSF2, MELK, RALY, SGO2, STRN4, YWHAE, RNF32-DT, IRS4, HMG20A, ACTR2,
PCNT, NCAPH, CHD1L, CHERP, SMARCC2, FUS, ARHGEF2, ANAPC2, RFC5, UCHL5, HNRNPH1, PRDX1, UBL4A, ANXA2, DNAJA1, SFPQ, MARK2, PPM1D, SMARCB1, DYNC1H1, MYL6, RBM25, ACACA, ARFIP1, RPS11,
MDN1, EXOC5, PRP4K, PPP2R5D, HNRNPK, WDR18, SF3B1, CDCA4, LENG9, TUBGCP4, DDX39A, PLK1, PPME1, PPP2R2A, EIF4G2, TARDBP, MAP2K7, DMAP1, DDX19A, NDC80, NIPBL, MED12, EXOSC10, RFX5, SMC1A,
GOLGB1, TSG101, CHD8, PPFIA1, SART1, PUM1, SF3A1, TRUB1, CCT5, SNRPD3, CLK2, ADNP, KRT78, SF3B3, SMARCD1, SON, HSP90AB1, DOCK8, PPP2R2D, HDAC1, KDM1A, ZBTB7C, TBL1XR1, SMC2, BRD7,
AKAP8, TAF1, AFG2A, RBBP6, ACTB, INTS1, UBE2M, KRT6A, RBBP4, SETD2, UPF1, DDX5, HAUS2, SETX, PSMD1, RPL13, RPL7A, OGT, TUBG1, PAK4, GEMIN6, EIF3B, MYC, GNAS, VPS36,
PRPF40A, NONO, KRT6B, PSMD3, RPS8, RECQL4, CLINT1, HAUS7, CWC15, EFTUD2, HCFC1, TLN1, RCOR1, EPS8L2, EXOC4, HSPA1B, SRP72, HBS1L, KIF4A, EHMT1, LRRC40, HAUS4, CPSF3, RBMXL1, MTREX,
ENAH, HNRNPL, HIRA, ARID1A, EIF2B4, BUB1, DCTN2, RPS13, CUL1, UMPS, PSMD2, SERTAD4, SYMPK, ANKLE2, PSMC1, CAPZB, TANC2, SRSF7, RFX1, SNX12, SMARCC1, UBN1, SCYL2, SNRPD1, SRP54,
RPS23, FIP1L1, TUBA1B, PSME3, YBX1, IPO5, HNRNPC, TUBB, HCFC2, PTBP3, SCAF8, SPTBN1, RPL14, HUWE1, NBN, PABPC1, RPL31, PSMD12, NFKB2, AHNAK, KRT32, FASN, XPO5, ELAVL1, YLPM1,
PPP2R2B, POLD1, LUC7L, NUP107, DNM1L, ACTL6A, ELF2, CAPG, SEC23A, CDC5L, MCCC1, TNPO1, SIK2, KRT5, BUB3, DDX21, PCCB, PRR14L, XRN2, DAZAP1, TPR, GCN1, MACF1, BUB1B, RNF17,
CDC23, ECT2, SNRPE, MYBBP1A, HSPA8, IQGAP1, PRDX4, DDX39B, STRIP1, PSTPIP2, ETF1, DDB1, CCT7, NME2, ACACB, NF1, PRCC, ANAPC1, POLR3E, CTNND1, NACC1, KRT9, TRIM28, SMARCA5, PPHLN1,
INTS8, ACTR1A, PARVA, GNB3, CDC16, RUVBL1, SEC24C, HDLBP, CNOT10, DTYMK, PPP2R5C, USP10, EIF4A2, DDX19B, KIF11, RPLP2, MKI67, TRIP13, CCT6A, SHROOM3, RIF1, PTBP2, ALB, RANGAP1, PHGDH,
POLR3D, LMO7, CCT2, DOCK5, RAD50, GRPEL1, SNRNP200, PSMC3, INTS3, GEMIN4, SF3A2, PSMD13, SEH1L, U2AF2, PTK2B, HSPA5, VPS33A, CPSF7, PRKDC, RPLP1, PPP2CA, PRPF19, DEPDC7, CLASP1, COPS5,
RPL24, PTBP1, NUP93, SHC1, MCM5, SNRNP70, PCBP1, EIF3I, HNF4A, RPS27L, PC, SSUH2, CDC42, ECH1, SKA2, BCLAF1, RTCB, TAF15, HNRNPM, MPP2, S100A9, RFC4, SUGT1, PFKP, PPP2R1A,
USP24, RPL22, CAD, DYNC1LI1, EXOC7, CARD10, CSTF3, ARGLU1, TCP1, SUMO1, PRSS1, NIBAN2, ZCCHC8, USO1, SEPTIN9, CHEK1, FHOD1, TUFM, WDR33, GAPDH, SNRPA, TLN2, RPL21, DDX17, STAT3,
COPG2, CTNNA1, PSMC5, STK24, TUBGCP3, GTPBP1, RPS27, SRSF1, RBBP5, DHX8, SPEN, PARP1, PPP2R1B, ELP1, KIF2C, PSMD11, CDKN2AIP, BCAS2, ITPK1, RPS6KB2, SKA1, EIF2S3, NPM1, KRT85, COPB1,
ILF2, KPNA2, RPL6, HAUS8, BID, TUBB4B, BRD8, NELFB, EIF4A1, VPS51, GPS2, YBX3, ERAL1, TMOD3, U2SURP, BZW1, HNRNPA1, BRD2, SMC3, TNPO3, DCD, MAP2K4, RBMX, RBM39, RPS6,
SF3B2, MAD1L1, H1-4, CDK9, HSPB1, TRMT1L, EEF1A1, STRN3, NRF1, RXRB, IPO7, ZNF638, ROCK2, NRG1, WRNIP1
